Gene list: regulation of DNA-templated transcription elongation
Species: Homo sapiens
Database: Harmonizome dataset GO Biological Process Annotations 2025
Link: http://amigo.geneontology.org/amigo/term/GO:0032784
Set type: biological process
Association: gene-biological process associations from curated gene annotations
Measurement: association by literature curation

Genes (39):
- CCAR2 (cell cycle and apoptosis regulator 2)
- CCNK (cyclin K)
- CCNT1 (cyclin T1)
- CCNT2 (cyclin T2)
- DMAP1 (DNA methyltransferase 1 associated protein 1)
- EAF1 (ELL associated factor 1)
- ELL (elongation factor for RNA polymerase II)
- ELL3 (elongation factor for RNA polymerase II 3)
- ELOA2 (elongin A2)
- ERCC6 (ERCC excision repair 6, chromatin remodeling factor)
- HMGN1 (high mobility group nucleosome binding domain 1)
- INTS1 (integrator complex subunit 1)
- INTS10 (integrator complex subunit 10)
- INTS11 (integrator complex subunit 11)
- INTS12 (integrator complex subunit 12)
- INTS13 (integrator complex subunit 13)
- INTS14 (integrator complex subunit 14)
- INTS2 (integrator complex subunit 2)
- INTS3 (integrator complex subunit 3)
- INTS4 (integrator complex subunit 4)
- INTS5 (integrator complex subunit 5)
- INTS6 (integrator complex subunit 6)
- INTS7 (integrator complex subunit 7)
- INTS8 (integrator complex subunit 8)
- INTS9 (integrator complex subunit 9)
- KAT7 (lysine acetyltransferase 7)
- PARP1 (poly(ADP-ribose) polymerase 1)
- SCAF8 (SR-related CTD associated factor 8)
- SETD5 (SET domain containing 5)
- SUPT16H (SPT16 homolog, facilitates chromatin remodeling subunit)
- SUPT4H1 (SPT4 homolog, DSIF elongation factor subunit)
- SUPT5H (SPT5 homolog, DSIF elongation factor subunit)
- TCEA2 (transcription elongation factor A2)
- TSFM (Ts translation elongation factor, mitochondrial)
- WDR43 (WD repeat domain 43)
- WDR82 (WD repeat domain 82)
- ZC3H4 (zinc finger CCCH-type containing 4)
- ZMYND11 (zinc finger MYND-type containing 11)
- ZNF326 (zinc finger protein 326)
